Gene set: Cyclovirus PK6197 replication-association protein (gene: rep)
Species: Homo sapiens
Database: Enrichr library Virus-Host PPI P-HIPSTer 2020
Set type: human proteins that interact, or are predicted to interact, with a virus or viral protein
Resource: http://phipster.org/

Genes (19):
DYNC1H1, NPM1, RUVBL1, ELAVL1, FN1, PSMC1, STAT3, CSNK2A1, TAP2, SRC, PFAS, DYNLL1, SUMO2, CFTR, GRB2, APP, STAT1, VCP, SQSTM1
